Organism: Homo sapiens
Source: Harmonizome dataset Pathway Commons Protein-Protein Interactions
Set type: interacting protein
Association: protein-protein associations from low-throughput or high-throughput protein-protein interaction data
Measurement: association by data aggregation

Genes (46):
- HNF4A (hepatocyte nuclear factor 4 alpha)
- GNB2 (G protein subunit beta 2)
- LRP5 (LDL receptor related protein 5)
- GNG7 (G protein subunit gamma 7)
- PARD6A (par-6 family cell polarity regulator alpha)
- GNAQ (G protein subunit alpha q)
- DKK4 (dickkopf Wnt signaling pathway inhibitor 4)
- GNG10 (G protein subunit gamma 10)
- ARRB1 (arrestin beta 1)
- CTNNB1 (catenin beta 1)
- ARRB2 (arrestin beta 2)
- WIF1 (Wnt inhibitory factor 1)
- DACT1 (dishevelled binding antagonist of beta catenin 1)
- LRP6 (LDL receptor related protein 6)
- DVL1 (dishevelled segment polarity protein 1)
- GNG2 (G protein subunit gamma 2)
- KREMEN1 (kringle containing transmembrane protein 1)
- DKK1 (dickkopf Wnt signaling pathway inhibitor 1)
- ARR3 (arrestin 3)
- GNG3 (G protein subunit gamma 3)
- GNA14 (G protein subunit alpha 14)
- DLG4 (discs large MAGUK scaffold protein 4)
- GNA15 (G protein subunit alpha 15)
- GNB3 (G protein subunit beta 3)
- DKK2 (dickkopf Wnt signaling pathway inhibitor 2)
- WNT2 (Wnt family member 2)
- CSNK1G2 (casein kinase 1 gamma 2)
- DLG2 (discs large MAGUK scaffold protein 2)
- WNT3A (Wnt family member 3A)
- GNB4 (G protein subunit beta 4)
- GSK3B (glycogen synthase kinase 3 beta)
- DVL2 (dishevelled segment polarity protein 2)
- WNT3 (Wnt family member 3)
- SAG (S-antigen visual arrestin)
- SOST (sclerostin)
- DVL3 (dishevelled segment polarity protein 3)
- UBC (ubiquitin C)
- GNA11 (G protein subunit alpha 11)
- GNG8 (G protein subunit gamma 8)
- GNG12 (G protein subunit gamma 12)
- GNG5 (G protein subunit gamma 5)
- GNB1 (G protein subunit beta 1)
- GNG13 (G protein subunit gamma 13)
- GNG4 (G protein subunit gamma 4)
- KREMEN2 (kringle containing transmembrane protein 2)
- WNT5A (Wnt family member 5A)

Gene set: FZD1
frizzled class receptor 1. Members of the 'frizzled' gene family encode 7-transmembrane domain proteins that are receptors for Wnt signaling proteins. The FZD1 protein contains a signal peptide, a cysteine-rich domain in the N-terminal extracellular region, 7 transmembrane domains, and a C-terminal PDZ domain-binding motif. The FZD1 transcript is expressed in various tissues. [provided by RefSeq, Jul 2008] (NCBI Entrez Gene Database, 8321)
Link: http://www.ncbi.nlm.nih.gov/gene/8321
